Organism: Homo sapiens
Source: Harmonizome dataset GO Biological Process Annotations
Set type: biological process
Association: gene-biological process associations from curated gene annotations
Measurement: association by literature curation

Genes (13):
GRM2, GRM4, GRM7, GRM1, HOMER2, HOMER1, GRIK3, GRM6, GRM8, GRM3, TRPM1, HOMER3, GRM5

Gene list: g-protein coupled glutamate receptor signaling pathway
A series of molecular signals initiated by glutamate binding to a glutamate receptor on the surface of the target cell, and proceeding with the activated receptor promoting the exchange of GDP for GTP on the alpha-subunit of an associated heterotrimeric G-protein complex. Ends with regulation of a downstream cellular process, e.g. transcription. (Gene Ontology, GO_0007216)
Link: http://amigo.geneontology.org/amigo/term/GO:0007216
